microRNA set: GCUGACU
Species: Mus musculus
Database: miEAA, miRBase Seed family mature

microRNAs (1):
mmu-miR-7684-3p
